Organism: Saccharomyces cerevisiae S288C
Source: Gene Ontology annotations
Aspect: biological process
Evidence codes: IMP mutant phenotype; NAS non-traceable author statement

Genes annotated directly (8):
- BOP3 (Bop3p): acts upstream of or within, IMP PMID:15796894
- GRR1 (SCF ubiquitin ligase complex subunit GRR1): involved in, IMP PMID:17141224
- SKP1 (SCF ubiquitin ligase subunit SKP1): involved in, NAS PMID:17141224
- HRT1 (SCF ubiquitin ligase complex subunit HRT1): involved in, NAS PMID:17141224
- CDC53 (cullin CDC53): involved in, NAS PMID:17141224
- CDC34 (SCF E2 ubiquitin-protein ligase catalytic subunit CDC34): involved in, NAS PMID:17141224
- UFO1 (SCF ubiquitin ligase complex subunit UFO1): involved in, IMP PMID:17141224
- HRT3 (SCF ubiquitin ligase complex subunit HRT3): involved in, IMP PMID:17141224; NAS PMID:17141224

Complexes and other annotated entities (1):
- SCF-Hrt3 ubiquitin ligase complex: involved in, NAS PMID:17141224

GO term: cellular response to methylmercury
Any process that results in a change in state or activity of a cell (in terms of movement, secretion, enzyme production, gene expression, etc.) as a result of a methylmercury stimulus.
Identifier: GO:0071406
Synonyms: cellular response to CH3-Hg+; cellular response to MeHg+
Parent terms: is a response to methylmercury
